# Myoclonus

Organism: Homo sapiens
Source: Harmonizome dataset HuGE Navigator Gene-Phenotype Associations
Set type: phenotype
Association: gene-phenotype associations by automated GWAS curation
Measurement: genetic association by text-mining

Very brief, involuntary random muscular contractions occurring at rest, in response to sensory stimuli, or accompanying voluntary movements. (Human Phenotype Ontology, HP_0001336)

Genes (7):
PRNP, SGCE, GCH1, NKX2-1, TOR1A, THAP1, APOE
